Organism: Homo sapiens
Source: Enrichr library Rummagene signatures
Set type: gene sets mined from supplementary tables of open-access papers
Resource: https://rummagene.com/

Labelled down (11):
LTBP2, ITGA3, ITGB5, EMP3, NFIX, GAS6, MSLN, DBN1, WNT7A, SERPINE2, LMNA

Set: PMC3806867-pone.0077232.s004.xlsx-VENNTURE Gene List DOWN-24
Study: PMC3806867
